BIOCARTA_PARKIN_PATHWAY
Homo sapiens, MSigDB 2026.2.Hs, BioCarta pathways

Role of Parkin in the Ubiquitin-Proteasomal Pathway. The motor defects of Parkinson's disease are related to the loss of dopaminergic neurons in specific brain regions. Examination of these neurons in diseased tissue has revealed the presence of Lewy bodies, dense aggregates that include the protein alpha-synuclein. A genetic basis for most cases of Parkinson's disease has not yet been identified, but mutations in alpha-synuclein have been associated with at least one rare form of the disease, and mutations in another protein, the parkin gene, are associated with another inherited form of Parkinson's disease. Parkin is found in Lewy bodies along with alpha-synuclein and the parkin protein is an E3 ubiquitin ligase. Parkin appears to work in conjuction with ubiquitin activating (Uba)1, an E1 protein and the ubiquitin-conjugating (Ubc) enzymes UbcH7 and 8. The E1 delivers ubiquitin to the E2 in a cycle that creates an increasing chain of ubiquitin. The Parkin E3 ligates this onto substrates and so tags these proteins in normal cells, targeting them for destruction in the proteosome. One of the proteins that parkin normally targets for destruction is a specific O-glycosylated form of alpha-synuclein. Failure of parkin-mediated degradation of alpha-synuclein may be a key factor leading to the death of dopaminergic neurons. Another substrate of parkin is a GPCR-like protein called Pael-R that accumulates in the ER of affected cells and may cause neuronal cell death. The involvement of Parkin and alpha-synuclein mutations in genetic forms of Parkinson's suggest that failure of ubiquitination and protein degradation may be causative in other forms of Parkinson's. Questions remaining include the cause of the lack of effective ubiquitination in individuals lacking obvious genetic defects in this pathway and how to use this knowledge of ubiquitination and protein degradation in Parkinson's disease to identify therapeutic strategies.

Members (8):
GPR37 SEPTIN5 SNCA SNCAIP SUMO1 UBE2F UBE2G1 UBE2G2
